# polyubiquitin modification-dependent protein binding

Organism: Rattus norvegicus
Source: Gene Ontology annotations
Aspect: molecular function
Evidence codes: IBA biological aspect of ancestor; IDA direct assay; IEA electronic annotation; ISO sequence orthology; ISS sequence or structural similarity

Binding to a protein upon poly-ubiquitination of the target protein.

Genes annotated directly (1):
- Brcc3dc (BRCA1/BRCA2-containing complex, subunit 3, domain containing): enables, IEA

Genes annotated directly: enables, IBA (6):
- Afg2b (AAA ATPase AFG2B)
- Nploc4 (NPL4 homolog, ubiquitin recognition factor)
- Ubqln2 (ubiquilin 2)
- Ubqln3 (ubiquilin 3)
- Ubqlnl (ubiquilin-like)
- Ufd1 (ubiquitin recognition factor in ER associated degradation 1)

Genes annotated directly: enables, ISS; IBA; ISO (4):
Abraxas1 Bag6 Ubqln1 Zfand6

Genes annotated directly: enables, IEA; ISO (4):
- Zranb1 (zinc finger RANBP2-type containing 1)
- Agl (amylo-alpha-1,6-glucosidase and 4-alpha-glucanotransferase)
- Tnip2 (TNFAIP3 interacting protein 2)
- Eps15 (epidermal growth factor receptor pathway substrate 15)

Genes annotated directly: enables, ISO (11):
Zfand2b Tnip3 Rad18 Hdac6 Agap3 Ikbkg Optn Tnip1 Dnajb2 Ubxn1 Tom1

Genes annotated directly: enables, IBA; IEA; ISO (6):
- Abraxas2 (abraxas 2, BRISC complex subunit)
- Dzip3 (DAZ interacting zinc finger protein 3)
- Rad23a (RAD23 nucleotide excision repair protein A)
- Rad23b (RAD23 nucleotide excision repair protein B)
- Ubqln4 (ubiquilin 4)
- Vcp (valosin-containing protein)

Genes annotated directly: enables, ISS; ISO (5):
Ubac1, Faap20, Brcc3, Babam2, Sharpin

Complexes and other annotated entities (1):
- Vcp-Npl4-Ufd1 AAA ATPase complex: enables, IDA PMID:12411482

Further genes annotated to more specific terms (19):
Ascc2, Atrip, Ikbke, Mindy1, Mindy2, Otud7b, Parp10, Prpf8, Rnf168, Rnf169, Rnf31, Sprtn, Sqstm1, Tab2, Tab3, Uimc1, Wdr81, Zbtb1, Zranb3

Identifier: GO:0031593
Parent terms: is a modification-dependent protein binding
Child terms with annotated genes: K48-linked polyubiquitin modification-dependent protein binding (10); K63-linked polyubiquitin modification-dependent protein binding (23); K11-linked polyubiquitin modification-dependent protein binding (1); K6-linked polyubiquitin modification-dependent protein binding (2)
